Organism: Homo sapiens
Source: Harmonizome dataset DisGeNET Gene-Disease Associations
Set type: disease
Association: gene-disease associations curated from genetic association studies
Measurement: genetic association by data aggregation from genome-wide association and other genetic association studies

Genes (13):
BAP1 BRAF BRCA2 CDK4 CDKN2A CDKN3 GHRHR HRAS IGFBP2 ING2 MCM2 TP53 XRCC3

Gene list: Dysplastic Nevus Syndrome
OMIM mapping confirmed by DO. [SN]. (Human Disease Ontology, DOID_10041)
Link: https://www.disgenet.org/browser/0/1/0/C0013403
